histone H3K27me2/H3K27me3 demethylase activity
Xenopus laevis, Gene Ontology annotations

Catalysis of the removal of a methyl group from a tri- or a dimethyl-lysine residue at position 27 of the histone H3 protein. This is a dioxygenase reaction that is dependent on Fe(II) and 2-oxoglutarate.

Identifier: GO:0071558
Synonyms: histone H3-tri/di-methyl-lysine-27 demethylase activity
Parent terms: is a 2-oxoglutarate-dependent dioxygenase activity; is a histone H3 demethylase activity
Aspect: molecular function
Evidence codes: IEA electronic annotation

Genes annotated directly (3):
- kdm6a.S (lysine demethylase 6A S homeolog): enables, IEA
- kdm6b.L (lysine (K)-specific demethylase 6B L homeolog): enables, IEA
- kdm6b.S (lysine (K)-specific demethylase 6B S homeolog): enables, IEA
